# negative regulation of vulval development (GO:0040027)

Organism: Caenorhabditis elegans
Source: WormEnrichr library GO Biological Process AutoRIF Predicted zscore
Set type: genes predicted for the term from their co-expression with genes already linked to it

Genes (200):
unc-84, cls-3, Y64G10A.7, bet-1, bed-2, jmjd-3.1, tam-1, epn-1, zoo-1, sdc-3, afd-1, nlr-1, dip-2, ldb-1, rpm-1, Y67D8C.9, cdc-14, epc-1, epg-7, cdh-4, hbl-1, cnt-2, alg-1, C17H11.6, ced-11,
dys-1, syg-2, sup-37, T26C12.3, syg-1, ncx-3, C06B8.7, C16H3.3, vav-1, vab-15, dsh-1, unc-34, daf-19, hmp-1, ten-1, sup-26, F26F12.3, F13C5.2, ags-3, lin-17, pqn-80, R04E5.8, cam-1, mtm-5, skr-21,
ddr-1, unc-73, klp-20, F57G12.1, ebax-1, F53B3.5, ceh-58, F33G12.6, egl-27, hst-3.2, gogo-1, atf-6, pkn-1, let-418, cdc-25.2, apb-1, atg-2, zag-1, F39C12.1, F47G4.4, madd-2, kal-1, ptrn-1, ptp-3, gpb-1,
gei-4, arrd-4, M02E1.1, daf-3, set-19, pis-1, C05A9.2, irx-1, chd-7, F20C5.6, W06H8.6, sam-10, hmr-1, pat-9, toca-1, mig-38, dpy-27, magi-1, ztf-6, lsy-12, pptr-1, spc-1, lrch-1, unc-5, cbp-1,
osg-1, efn-4, lgl-1, rho-1, set-16, K09F5.6, scd-1, tlp-1, C34F6.9, bet-2, nsy-1, ddr-2, F46H5.4, daf-1, lron-11, dpy-21, pxd-1, F07C6.4, wnk-1, coh-1, F31A3.5, crb-1, let-526, eya-1, F14B4.1,
ZK287.1, F09C8.2, grk-1, vab-3, nhr-25, lit-1, Y75B8A.6, elks-1, baz-2, pqn-15, mec-8, rig-1, F59C12.3, ceh-20, din-1, mbk-2, T09B4.5, gei-8, swsn-7, sup-12, ceh-6, mab-20, unc-70, hpk-1, dlg-1,
smp-1, pac-1, egl-30, ceh-27, lin-59, syd-2, let-19, grdn-1, lin-66, ncam-1, somi-1, W03G11.4, csk-1, F57A8.1, plx-2, ssl-1, sdn-1, fmil-1, frl-1, syd-9, nra-3, sma-9, tol-1, vab-1, unc-6,
mig-10, miz-1, pqn-41, pbrm-1, dgn-1, C52B9.8, chd-3, wdfy-3, unc-33, myrf-2, flcn-1, igcm-3, zfp-1, mel-11, K10C3.4, pha-4, jac-1, sor-1, dpy-22, unc-44, puf-9, spat-3, mig-15, F52G3.1, sax-3
